toxin metabolic process
Homo sapiens, Harmonizome dataset GO Biological Process Annotations

The chemical reactions and pathways involving a toxin, a poisonous compound (typically a protein) that is produced by cells or organisms and that can cause disease when introduced into the body or tissues of an organism. (Gene Ontology, GO_0009404)

Link: http://amigo.geneontology.org/amigo/term/GO:0009404
Set type: biological process
Association: gene-biological process associations from curated gene annotations
Measurement: association by literature curation

Genes (12):
- ARL1 (ARF like GTPase 1)
- AS3MT (arsenite methyltransferase)
- ATN1 (atrophin 1)
- CYP1A1 (cytochrome P450 family 1 subfamily A member 1)
- CYP1A2 (cytochrome P450 family 1 subfamily A member 2)
- CYP1B1 (cytochrome P450 family 1 subfamily B member 1)
- CYP2W1 (cytochrome P450 family 2 subfamily W member 1)
- DDC (dopa decarboxylase)
- FMO1 (flavin containing dimethylaniline monoxygenase 1)
- FMO2 (flavin containing dimethylaniline monoxygenase 2)
- STAR (steroidogenic acute regulatory protein)
- TH (tyrosine hydroxylase)
